Organism: Mus musculus
Source: miEAA, miRWalk GO mature

microRNAs (10):
mmu-miR-324-3p, mmu-miR-9-5p, mmu-miR-301b-3p, mmu-miR-149-5p, mmu-miR-19b-3p, mmu-miR-758-3p, mmu-miR-17-5p, mmu-miR-7b-5p, mmu-miR-136-5p, mmu-miR-24-3p

microRNA set: GO0008179 adenylate cyclase binding
